Relations of Homo sapiens MRPL35 in curated interaction databases, through Pathway Commons

MRPL35 interacts with ABT1 (BioGRID) [PMID 33961781]; APP (BioGRID) [PMID 21244100, 21832049]; ARGLU1 (IntAct) [PMID 30698747]; ATAD3A (IntAct) [PMID 22453275]; AURKAIP1 (IntAct) [PMID 32737313]; C1QBP (BioGRID) [PMID 32877691]; CHCHD1 (IntAct) [PMID 32737313]; DAP3 (IntAct) [PMID 32737313]; DCAF1 (IntAct/BioGRID) [PMID 28514442, 33961781]; FAHD1 (BioGRID) [PMID 33961781]; FTL (BioGRID) [PMID 33961781]; GADD45GIP1 (IntAct/BioGRID) [PMID 25278503, 28892042, 32737313, 33961781]; GFM1 (IntAct) [PMID 32737313]; H1-6 (BioGRID) [PMID 33961781]; H1-7 (BioGRID) [PMID 33961781]; H2AX (BioGRID) [PMID 33961781]; HNRNPA1 (IntAct/BioGRID) [PMID 28514442, 33961781]; HNRNPU (BioGRID) [PMID 33961781]; HSCB (IntAct/BioGRID) [PMID 28380382]; IPO5 (IntAct/BioGRID) [PMID 28514442, 33961781]; IPO7 (BioGRID) [PMID 33961781]; LUC7L (IntAct/BioGRID) [PMID 28514442]; MALSU1 (IntAct/BioGRID) [PMID 28514442, 28892042, 33961781]; METAP2 (IntAct/BioGRID) [PMID 28514442, 33961781]; MIEF1 (IntAct) [PMID 28892042].
MRPL35 interacts with MKI67 (IntAct/BioGRID) [PMID 28514442]; MRPL1 (IntAct/BioGRID) [PMID 26496610]; MRPL10 (IntAct/BioGRID) [PMID 25278503, 28514442, 28892042, 32737313, 33961781]; MRPL11 (IntAct) [PMID 25278503, 28892042, 32737313]; MRPL12 (IntAct/BioGRID) [PMID 28514442, 32737313, 33961781]; MRPL13 (IntAct/BioGRID) [PMID 25278503, 28514442, 28892042, 32737313, 33961781]; MRPL14 (IntAct) [PMID 25278503, 28892042, 32737313]; MRPL15 (IntAct/BioGRID) [PMID 25278503, 28514442, 28892042, 32737313, 33961781]; MRPL16 (IntAct/BioGRID) [PMID 25278503, 28892042, 32737313, 33961781]; MRPL17 (IntAct) [PMID 25278503, 28892042, 32737313]; MRPL18 (IntAct/BioGRID) [PMID 25278503, 28892042, 33961781]; MRPL19 (IntAct) [PMID 25278503, 28892042, 32737313]; MRPL2 (IntAct/BioGRID) [PMID 25278503, 28514442, 28892042, 32737313, 33961781]; MRPL20 (IntAct/BioGRID) [PMID 25278503, 28514442, 28892042, 32737313, 33961781]; MRPL21 (IntAct) [PMID 25278503, 28892042, 32737313]; MRPL22 (IntAct) [PMID 25278503, 28892042]; MRPL23 (IntAct/BioGRID) [PMID 25278503, 28892042, 32737313, 33961781]; MRPL24 (IntAct) [PMID 25278503, 28892042, 32737313]; MRPL27 (IntAct/BioGRID) [PMID 25278503, 28514442, 28892042, 32737313, 33961781]; MRPL28 (IntAct/BioGRID) [PMID 25278503, 28514442, 28892042, 32737313, 33961781]; MRPL3 (IntAct/BioGRID) [PMID 25278503, 28514442, 28892042, 32737313]; MRPL30 (IntAct/BioGRID) [PMID 25278503, 28514442, 28892042, 32737313, 33961781]; MRPL32 (IntAct) [PMID 25278503, 28892042, 32737313]; MRPL33 (IntAct/BioGRID) [PMID 25278503, 28892042, 32737313, 33961781]; MRPL34 (IntAct/BioGRID) [PMID 25278503, 28514442, 28892042, 32737313].
MRPL35 interacts with MRPL36 (IntAct) [PMID 25278503, 28892042, 32737313]; MRPL37 (IntAct/BioGRID) [PMID 25278503, 28892042, 32737313, 33961781]; MRPL38 (IntAct/BioGRID) [PMID 25278503, 28514442, 28892042, 32737313, 33961781]; MRPL39 (IntAct/BioGRID) [PMID 25278503, 26186194, 28514442, 28892042, 32737313, 33961781]; MRPL4 (IntAct/BioGRID) [PMID 25278503, 26186194, 28514442, 28892042, 32737313, 33961781]; MRPL40 (IntAct/BioGRID) [PMID 25278503, 28514442, 28892042, 32737313, 33961781]; MRPL41 (IntAct/BioGRID) [PMID 25278503, 28514442, 28892042, 32737313, 33961781]; MRPL42 (IntAct/BioGRID) [PMID 25278503, 28514442, 28892042, 32737313, 33961781]; MRPL43 (IntAct) [PMID 25278503, 28892042, 32737313]; MRPL44 (IntAct/BioGRID) [PMID 25278503, 28892042, 32737313, 33961781]; MRPL45 (IntAct/BioGRID) [PMID 25278503, 28514442, 28892042, 32737313, 33961781]; MRPL46 (IntAct/BioGRID) [PMID 25278503, 28892042, 32737313, 33961781]; MRPL47 (IntAct/BioGRID) [PMID 25278503, 26186194, 28514442, 28892042, 32737313, 33961781]; MRPL48 (IntAct/BioGRID) [PMID 25278503, 28514442, 28892042, 32737313]; MRPL49 (IntAct/BioGRID) [PMID 25278503, 28514442, 28892042, 32737313]; MRPL50 (IntAct/BioGRID) [PMID 25278503, 26496610, 28514442, 28892042, 32737313, 33961781]; MRPL51 (IntAct/BioGRID) [PMID 25278503, 28892042, 32737313, 33961781]; MRPL52 (IntAct/BioGRID) [PMID 25278503, 28892042, 33961781]; MRPL53 (IntAct/BioGRID) [PMID 25278503, 28892042, 32737313, 33961781]; MRPL54 (IntAct) [PMID 28892042, 32737313]; MRPL55 (IntAct/BioGRID) [PMID 28514442, 28892042, 32737313]; MRPL57 (IntAct) [PMID 25278503, 28892042, 32737313]; MRPL58 (IntAct/BioGRID) [PMID 25278503, 28892042, 32737313, 32877691]; MRPL9 (IntAct/BioGRID) [PMID 25278503, 26496610, 28892042, 32737313, 33961781]; MRPS10 (IntAct) [PMID 32737313].
MRPL35 interacts with MRPS11 (IntAct) [PMID 32737313]; MRPS12 (IntAct) [PMID 32737313]; MRPS14 (IntAct) [PMID 32737313]; MRPS15 (IntAct) [PMID 32737313]; MRPS16 (IntAct) [PMID 32737313]; MRPS17 (IntAct) [PMID 32737313]; MRPS18A (IntAct/BioGRID) [PMID 25278503, 28514442, 28892042, 32737313, 33961781]; MRPS18B (IntAct) [PMID 32737313]; MRPS18C (IntAct) [PMID 32737313]; MRPS2 (IntAct) [PMID 32737313]; MRPS21 (IntAct) [PMID 32737313]; MRPS22 (IntAct) [PMID 32737313]; MRPS23 (IntAct) [PMID 32737313]; MRPS24 (IntAct) [PMID 32737313]; MRPS25 (IntAct) [PMID 32737313]; MRPS26 (IntAct) [PMID 32737313]; MRPS27 (IntAct) [PMID 32737313]; MRPS28 (IntAct) [PMID 32737313]; MRPS30 (IntAct/BioGRID) [PMID 25278503, 26186194, 28514442, 28892042, 32737313, 33961781]; MRPS31 (IntAct) [PMID 32737313]; MRPS33 (IntAct) [PMID 32737313]; MRPS34 (IntAct) [PMID 32737313]; MRPS35 (IntAct) [PMID 32737313]; MRPS5 (IntAct) [PMID 32737313]; MRPS6 (IntAct) [PMID 32737313].
MRPL35 interacts with MRPS7 (IntAct) [PMID 32737313]; MRPS9 (IntAct) [PMID 32737313]; MRS2 (IntAct/BioGRID) [PMID 28514442, 33961781]; MTRES1 (BioGRID) [PMID 27499296, 32877691]; MTRF1 (BioGRID) [PMID 32877691]; MTRFR (BioGRID) [PMID 32877691]; MYC (BioGRID) [PMID 35013218]; MYCN (BioGRID) [PMID 35013218]; NAP1L1 (IntAct/BioGRID) [PMID 28514442, 33961781]; NAP1L4 (IntAct/BioGRID) [PMID 28514442]; NDUFAB1 (IntAct) [PMID 28892042]; NEIL1 (BioGRID) [PMID 33961781]; NIFK (BioGRID) [PMID 33961781]; PIPSL (BioGRID) [PMID 33961781]; PRR3 (BioGRID) [PMID 33961781]; PTCD3 (IntAct) [PMID 32737313]; RACGAP1 (IntAct/BioGRID) [PMID 26496610]; RANBP6 (IntAct/BioGRID) [PMID 28514442, 33961781]; RBMS2 (BioGRID) [PMID 33961781]; RBMS3 (BioGRID) [PMID 33961781]; RHBDD2 (IntAct/BioGRID) [PMID 32296183]; RPL10 (BioGRID) [PMID 33961781]; RPL17 (BioGRID) [PMID 33961781]; RPL19 (BioGRID) [PMID 33961781]; RPL23A (BioGRID) [PMID 33961781].
MRPL35 interacts with RPL35 (BioGRID) [PMID 33961781]; RPL36AL (BioGRID) [PMID 33961781]; RPL37 (BioGRID) [PMID 33961781]; RPL4 (BioGRID) [PMID 33961781]; RPS8 (BioGRID) [PMID 33961781]; SRSF3 (BioGRID) [PMID 33961781]; SRSF7 (BioGRID) [PMID 33961781]; SSBP1 (IntAct) [PMID 22453275]; TFAM (IntAct) [PMID 22453275]; TRUB2 (BioGRID) [PMID 32877691]; UBE2O (IntAct/BioGRID) [PMID 28514442, 33961781]; WIPI1 (BioGRID) [PMID 33499712]; ZC3H3 (BioGRID) [PMID 33961781]; ZFYVE1 (BioGRID) [PMID 33499712]; ZNF574 (BioGRID) [PMID 33961781].
MRPL35 is in a complex with DAP3 (CORUM) [PMID 14681386]; GADD45GIP1 (IntAct) [PMID 14681455, 25838379, 26789594, 27023846]; KGD4 (CORUM) [PMID 14681386]; LACTB (CORUM) [PMID 14681386]; MRPL1 (IntAct/CORUM) [PMID 14681386, 14681455, 25838379, 26789594, 27023846]; MRPL10 (IntAct/CORUM) [PMID 14681386, 14681455, 25838379, 26789594, 27023846]; MRPL11 (IntAct/CORUM) [PMID 14681386, 14681455, 25838379, 26789594, 27023846]; MRPL12 (IntAct/CORUM) [PMID 14681386, 14681455, 25838379, 26789594, 27023846]; MRPL13 (IntAct/CORUM) [PMID 14681386, 14681455, 25838379, 26789594, 27023846]; MRPL14 (IntAct/CORUM) [PMID 14681386, 14681455, 25838379, 26789594, 27023846]; MRPL15 (IntAct/CORUM) [PMID 14681386, 14681455, 25838379, 26789594, 27023846]; MRPL16 (IntAct/CORUM) [PMID 14681386, 14681455, 25838379, 26789594, 27023846]; MRPL17 (IntAct/CORUM) [PMID 14681386, 14681455, 25838379, 26789594, 27023846]; MRPL18 (IntAct/CORUM) [PMID 14681386, 14681455, 25838379, 26789594, 27023846]; MRPL19 (IntAct/CORUM) [PMID 14681386, 14681455, 25838379, 26789594, 27023846]; MRPL2 (IntAct/CORUM) [PMID 14681386, 14681455, 25838379, 26789594, 27023846]; MRPL20 (IntAct/CORUM) [PMID 14681386, 14681455, 25838379, 26789594, 27023846]; MRPL21 (IntAct/CORUM) [PMID 14681386, 14681455, 25838379, 26789594, 27023846]; MRPL22 (IntAct/CORUM) [PMID 14681386, 14681455, 25838379, 26789594, 27023846]; MRPL23 (IntAct/CORUM) [PMID 14681386, 14681455, 25838379, 26789594, 27023846]; MRPL24 (IntAct/CORUM) [PMID 14681386, 14681455, 25838379, 26789594, 27023846]; MRPL27 (IntAct/CORUM) [PMID 14681386, 14681455, 25838379, 26789594, 27023846]; MRPL28 (IntAct/CORUM) [PMID 14681386, 14681455, 25838379, 26789594, 27023846]; MRPL3 (IntAct/CORUM) [PMID 14681386, 14681455, 25838379, 26789594, 27023846]; MRPL30 (IntAct/CORUM) [PMID 14681386, 14681455, 25838379, 26789594, 27023846].
MRPL35 is in a complex with MRPL32 (IntAct/CORUM) [PMID 14681386, 14681455, 25838379, 26789594, 27023846]; MRPL33 (IntAct/CORUM) [PMID 14681386, 14681455, 25838379, 26789594, 27023846]; MRPL34 (IntAct/CORUM) [PMID 14681386, 14681455, 25838379, 26789594, 27023846]; MRPL36 (IntAct/CORUM) [PMID 14681386, 14681455, 25838379, 26789594, 27023846]; MRPL37 (IntAct/CORUM) [PMID 14681386, 14681455, 25838379, 26789594, 27023846]; MRPL38 (IntAct/CORUM) [PMID 14681386, 14681455, 25838379, 26789594, 27023846]; MRPL39 (IntAct/CORUM) [PMID 14681386, 14681455, 25838379, 26789594, 27023846]; MRPL4 (IntAct/CORUM) [PMID 14681386, 14681455, 25838379, 26789594, 27023846]; MRPL40 (IntAct/CORUM) [PMID 14681386, 14681455, 25838379, 26789594, 27023846]; MRPL41 (IntAct/CORUM) [PMID 14681386, 14681455, 25838379, 26789594, 27023846]; MRPL42 (IntAct/CORUM) [PMID 14681386, 14681455, 25838379, 26789594, 27023846]; MRPL43 (IntAct/CORUM) [PMID 14681386, 14681455, 25838379, 26789594, 27023846]; MRPL44 (IntAct/CORUM) [PMID 14681386, 14681455, 25838379, 26789594, 27023846]; MRPL45 (IntAct/CORUM) [PMID 14681386, 14681455, 25838379, 26789594, 27023846]; MRPL46 (IntAct/CORUM) [PMID 14681386, 14681455, 25838379, 26789594, 27023846]; MRPL47 (IntAct/CORUM) [PMID 14681386, 14681455, 25838379, 26789594, 27023846]; MRPL48 (IntAct/CORUM) [PMID 14681386, 14681455, 25838379, 26789594, 27023846]; MRPL49 (IntAct/CORUM) [PMID 14681386, 14681455, 25838379, 26789594, 27023846]; MRPL50 (IntAct/CORUM) [PMID 14681386, 14681455, 25838379, 26789594, 27023846]; MRPL51 (IntAct/CORUM) [PMID 14681386, 14681455, 25838379, 26789594, 27023846]; MRPL52 (IntAct/CORUM) [PMID 14681386, 14681455, 25838379, 26789594, 27023846]; MRPL53 (IntAct/CORUM) [PMID 14681386, 14681455, 25838379, 26789594, 27023846]; MRPL54 (IntAct/CORUM) [PMID 14681386, 14681455, 25838379, 26789594, 27023846]; MRPL55 (IntAct/CORUM) [PMID 14681386, 14681455, 25838379, 26789594, 27023846]; MRPL57 (IntAct) [PMID 14681455, 25838379, 26789594, 27023846].
MRPL35 is in a complex with MRPL58 (IntAct) [PMID 14681455, 25838379, 26789594, 27023846]; MRPL9 (IntAct/CORUM) [PMID 14681386, 14681455, 25838379, 26789594, 27023846]; MRPS10 (CORUM) [PMID 14681386]; MRPS11 (CORUM) [PMID 14681386]; MRPS12 (CORUM) [PMID 14681386]; MRPS14 (CORUM) [PMID 14681386]; MRPS15 (CORUM) [PMID 14681386]; MRPS16 (CORUM) [PMID 14681386]; MRPS17 (CORUM) [PMID 14681386]; MRPS18A (IntAct/CORUM) [PMID 14681386, 14681455, 25838379, 26789594, 27023846]; MRPS18B (CORUM) [PMID 14681386]; MRPS18C (CORUM) [PMID 14681386]; MRPS2 (CORUM) [PMID 14681386]; MRPS21 (CORUM) [PMID 14681386]; MRPS22 (CORUM) [PMID 14681386]; MRPS23 (CORUM) [PMID 14681386]; MRPS24 (CORUM) [PMID 14681386]; MRPS25 (CORUM) [PMID 14681386]; MRPS26 (CORUM) [PMID 14681386]; MRPS27 (CORUM) [PMID 14681386]; MRPS28 (CORUM) [PMID 14681386]; MRPS30 (IntAct/CORUM) [PMID 14681386, 14681455, 25838379, 26789594, 27023846]; MRPS31 (CORUM) [PMID 14681386]; MRPS33 (CORUM) [PMID 14681386]; MRPS34 (CORUM) [PMID 14681386].
MRPL35 is in a complex with MRPS35 (CORUM) [PMID 14681386]; MRPS5 (CORUM) [PMID 14681386]; MRPS6 (CORUM) [PMID 14681386]; MRPS7 (CORUM) [PMID 14681386]; MRPS9 (CORUM) [PMID 14681386].